Organism: Homo sapiens
Source: MSigDB 2026.2.Hs, Human Phenotype Ontology

Members (223):
ABCC9, ACTA1, AEBP1, AFF3, ALDH18A1, ALDH3A2, ALPK3, ANO5, APC, ARID1B, ASXL1, ATP7A, ATR, B3GALT6, B3GAT3, B3GLCT, B4GALT7, BANF1, BGN, BMP1, BPNT2, BRD4, CANT1, CAPN3, CD96,
CDC45, CDC6, CDT1, CHRNG, CHST3, CLCF1, CLCN3, COL12A1, COL1A1, COL25A1, COL27A1, COL2A1, COL5A1, COL5A2, COL6A1, COL6A2, COL6A3, COL9A3, COLEC10, COLEC11, COMP, CPT2, CREBBP, CRLF1, CSGALNACT1,
DDR2, DMD, DONSON, DST, DVL1, DVL3, DYM, DYSF, ECEL1, EMD, EP300, ERCC1, ERCC6, ERGIC1, ERI1, ERLIN2, ESCO2, EXOC6B, EXTL3, EZH2, FBN1, FBN2, FBXO28, FDFT1, FGFR2,
FGFR3, FHL1, FILIP1, FKBP10, FLNA, FLNB, FZD2, GDF5, GJB2, GLDN, GMNN, GNB1, GNB2, GNS, GPC6, GSC, GTPBP1, GTPBP2, HACD1, HDAC8, HEPHL1, HNRNPH1, HOXA11, HRAS, HS2ST1,
HSPG2, IFITM5, ITCH, ITGA7, JAG2, KCNK9, KIF22, KLC4, KY, L1CAM, LAMA2, LARGE1, LBR, LGI4, LIFR, LMNA, LMX1B, LRP4, LTBP3, MACROH2A1, MAFB, MAP3K20, MAP3K7, MAPK1, MASP1,
MATN3, MAU2, MECOM, MED12, MET, MMP13, MYH3, MYL1, MYL11, MYL2, MYOT, NALCN, NIPBL, NOG, NOTCH2, NPR2, NXN, OPA3, ORC1, ORC4, ORC6, PCNT, PIGA, PIGY, PIK3C2A,
PITX1, PLOD1, PLOD2, PLOD3, POR, PPFIA3, PPP2R3C, PRKAR1A, PSMB8, PSTPIP1, PTDSS1, PTH1R, PTPN11, PYCR1, RAB33B, RAD21, RECQL4, RMRP, RNU4ATAC, ROR2, RSPO2, RSPRY1, SALL4, SCARF2, SCN4A,
SCYL2, SELENON, SF3B4, SFRP4, SHOX, SKI, SLC25A46, SLC26A2, SLC29A3, SLC35B2, SLC39A13, SLC39A8, SLC6A9, SMAD6, SMC1A, SMC3, SMOC1, SNRPB, SOX9, SPRED2, SPRTN, SRCAP, STAG1, STXBP1, SVIL,
SYNE1, SYNE2, SYT2, TAF4, TBX15, TBX3, TBX5, TDO2, TFAP2A, TFE3, THOC2, TMEM222, TMEM43, TONSL, TOR1A, TPM2, TPM3, TRAPPC2, TRPV4, UBA1, WNT5A, WNT7A, XYLT1

Gene list: HP_ABNORMAL_ELBOW_PHYSIOLOGY
Abnormal elbow physiology. A functional anomaly of the joint that connects the upper and the lower arm. []
Exact source: HP:0020301
